GO term: translation elongation factor activity
Species: Candida dubliniensis CD36
Database: Gene Ontology annotations
Description: Functions in chain elongation during polypeptide synthesis at the ribosome.
Identifier: GO:0003746
Parent terms: is a translation factor activity
Aspect: molecular function
Evidence codes: IEA electronic annotation

Genes annotated directly: enables, IEA (4):
- CAM1 (elongation factor 1 gamma domain-containing protein)
- CAM1-1 (elongation factor 1 gamma domain-containing protein)
- CD36_12130 (uncharacterized protein)
- EFB1 (translation elongation factor 1 subunit beta)
